Organism: Homo sapiens
Source: DisGeNET, curated associations
Class: Neoplastic Process

Associated genes (8):
- EWSR1 (EWS RNA binding protein 1): score 0.30; CTD; 1 papers
- HES1 (hes family bHLH transcription factor 1): score 0.30; CTD; 1 papers
- NOTCH2 (notch receptor 2): score 0.30; CTD; 1 papers
- PMS2 (PMS1 homolog 2, mismatch repair system component): score 0.30; CTD; 1 papers
- PON1 (paraoxonase 1): score 0.30; CTD; 1 papers
- PTCH1 (patched 1): score 0.30; CTD; 1 papers
- SMO (smoothened, frizzled class receptor): score 0.30; CTD; 1 papers
- HEY1 (hes related family bHLH transcription factor with YRPW motif 1): score 0.30; CTD; 1 papers

Disease: Cerebral Primitive Neuroectodermal Tumor
UMLS: C0751675
